20460173-ImmPortTGF-betaFamilyMemberReceptors
Homo sapiens, Harmonizome dataset GeneSigDB Published Gene Signatures

Study: PMID:20460173
Link: http://genesigdb.org/genesigdb/signaturedetail.jsp?signatureId=20460173-ImmPortTGF-betaFamilyMemberReceptors
Set type: PubMedID
Association: gene-PubMedID associations by PubMedID of publication reporting gene signature
Measurement: association by data aggregation

Genes (12):
ACVR1B, ACVR1C, ACVR2A, ACVR2B, ACVRL1, AMHR2, BMPR1A, BMPR1B, BMPR2, TGFBR1, TGFBR2, TGFBR3
